Organism: Danio rerio
Source: Alliance of Genome Resources disease annotations
Evidence codes: IEA electronic annotation

Associated genes (70):
- anxa1a (annexin A1a): marker via orthology, IEA based on ANXA1 (Hsa)
- anxa1b (annexin A1b): marker via orthology, IEA based on ANXA1 (Hsa)
- anxa1c (annexin A1c): marker via orthology, IEA based on ANXA1 (Hsa)
- anxa1d (annexin A1d): marker via orthology, IEA based on ANXA1 (Hsa)
- ar (androgen receptor): marker via orthology, IEA based on AR (Hsa)
- areg (amphiregulin): marker via orthology, IEA based on AREG (Hsa)
- bcl2a (BCL2 apoptosis regulator a): marker via orthology, IEA based on BCL2 (Hsa)
- bcl2b (BCL2 apoptosis regulator b): marker via orthology, IEA based on BCL2 (Hsa)
- birc5a (baculoviral IAP repeat containing 5a): marker via orthology, IEA based on BIRC5 (Hsa)
- birc5b (baculoviral IAP repeat containing 5b): marker via orthology, IEA based on BIRC5 (Hsa)
- bnip3 (BCL2 interacting protein 3): marker via orthology, IEA based on BNIP3 (Hsa)
- brca2 (BRCA2 DNA repair associated): marker via orthology, IEA based on Brca2 (Rno) | implicated via orthology, IEA based on BRCA2 (Hsa)
- casp6a (caspase 6, apoptosis-related cysteine peptidase a): marker via orthology, IEA based on CASP6 (Hsa)
- casp6b.1 (caspase 6b.1, apoptosis-related cysteine peptidase): marker via orthology, IEA based on CASP6 (Hsa)
- casp6b.2 (caspase 6b.2, apoptosis-related cysteine peptidase): marker via orthology, IEA based on CASP6 (Hsa)
- ccnd1 (cyclin D1): marker via orthology, IEA based on CCND1 (Hsa)
- ccnd2a (cyclin D2, a): implicated via orthology, IEA based on CCND2 (Hsa)
- ccnd2b (cyclin D2, b): implicated via orthology, IEA based on CCND2 (Hsa)
- cdkn1a (cyclin dependent kinase inhibitor 1A): marker via orthology, IEA based on CDKN1A (Hsa)
- erbb2 (erb-b2 receptor tyrosine kinase 2): marker via orthology, IEA based on ERBB2 (Hsa)
- erbb3a (erb-b2 receptor tyrosine kinase 3a): marker via orthology, IEA based on ERBB3 (Hsa)
- erbb3b (erb-b2 receptor tyrosine kinase 3b): marker via orthology, IEA based on ERBB3 (Hsa)
- erbb4a (erb-b2 receptor tyrosine kinase 4a): marker via orthology, IEA based on ERBB4 (Hsa)
- erbb4b (erb-b2 receptor tyrosine kinase 4b): marker via orthology, IEA based on ERBB4 (Hsa)
- flt1 (fms related receptor tyrosine kinase 1): marker via orthology, IEA based on FLT1 (Hsa)
- fosl1a (FOS like 1, AP-1 transcription factor subunit a): marker via orthology, IEA based on FOSL1 (Hsa)
- fosl1b (FOS like 1, AP-1 transcription factor subunit b): marker via orthology, IEA based on FOSL1 (Hsa)
- hif1aa (hypoxia inducible factor 1 subunit alpha a): marker via orthology, IEA based on HIF1A (Hsa)
- hif1ab (hypoxia inducible factor 1 subunit alpha b): marker via orthology, IEA based on HIF1A (Hsa)
- hoxb13a (homeobox B13a): implicated via orthology, IEA based on HOXB13 (Hsa)
- mmp2 (matrix metallopeptidase 2): marker via orthology, IEA based on MMP2 (Hsa)
- mmp9 (matrix metallopeptidase 9): marker via orthology, IEA based on MMP9 (Hsa)
- pak2a (p21 protein (Cdc42/Rac)-activated kinase 2a): implicated via orthology, IEA based on PAK2 (Hsa)
- pak2b (p21 protein (Cdc42/Rac)-activated kinase 2b): implicated via orthology, IEA based on PAK2 (Hsa)
- pgr (progesterone receptor): marker via orthology, IEA based on PGR (Hsa)
- prkcaa (protein kinase C, alpha, a): marker via orthology, IEA based on PRKCA (Hsa)
- prkcab (protein kinase C, alpha, b): marker via orthology, IEA based on PRKCA (Hsa)
- ptges (prostaglandin E synthase): marker via orthology, IEA based on PTGES (Hsa)
- ptgs2a (prostaglandin-endoperoxide synthase 2a): marker via orthology, IEA based on PTGS2 (Hsa)
- ptgs2b (prostaglandin-endoperoxide synthase 2b): marker via orthology, IEA based on PTGS2 (Hsa)
- ptk2aa (protein tyrosine kinase 2aa): marker via orthology, IEA based on PTK2 (Hsa)
- ptk2ab (protein tyrosine kinase 2ab): marker via orthology, IEA based on PTK2 (Hsa)
- rb1 (retinoblastoma 1): marker via orthology, IEA based on RB1 (Hsa)
- rela (RELA proto-oncogene, NF-kB subunit a): implicated via orthology, IEA based on RELA (Hsa)
- rnasel2 (ribonuclease like 2): marker via orthology, IEA based on ANG (Hsa)
- rnasel3 (ribonuclease like 3): marker via orthology, IEA based on ANG (Hsa)
- si:ch73-383l1.1 (si:ch73-383l1.1): marker via orthology, IEA based on ERBB4 (Hsa)
- socs1a (suppressor of cytokine signaling 1a): marker via orthology, IEA based on SOCS1 (Hsa)
- socs1b (suppressor of cytokine signaling 1b): marker via orthology, IEA based on SOCS1 (Hsa)
- socs2 (suppressor of cytokine signaling 2): marker via orthology, IEA based on SOCS2 (Hsa)
- socs3a (suppressor of cytokine signaling 3a): marker via orthology, IEA based on SOCS3 (Hsa)
- socs3b (suppressor of cytokine signaling 3b): marker via orthology, IEA based on SOCS3 (Hsa)
- src (SRC proto-oncogene, non-receptor tyrosine kinase): implicated via orthology, IEA based on SRC (Hsa)
- st14a (ST14 transmembrane serine protease matriptase a): marker via orthology, IEA based on ST14 (Hsa)
- st14b (ST14 transmembrane serine protease matriptase b): marker via orthology, IEA based on ST14 (Hsa)
- stat5a (signal transducer and activator of transcription 5a): marker via orthology, IEA based on STAT5A (Hsa)
- stat5b (signal transducer and activator of transcription 5b): marker via orthology, IEA based on STAT5A (Hsa)
- tert (telomerase reverse transcriptase): marker via orthology, IEA based on TERT (Hsa)
- timp2a (TIMP metallopeptidase inhibitor 2a): marker via orthology, IEA based on TIMP2 (Hsa)
- timp2b (TIMP metallopeptidase inhibitor 2b): marker via orthology, IEA based on TIMP2 (Hsa)
- timp4.1 (TIMP metallopeptidase inhibitor 4, tandem duplicate 1): marker via orthology, IEA based on TIMP4 (Hsa)
- timp4.2 (TIMP metallopeptidase inhibitor 4, tandem duplicate 2): marker via orthology, IEA based on TIMP4 (Hsa)
- timp4.3 (TIMP metallopeptidase inhibitor 4, tandem duplicate 3): marker via orthology, IEA based on TIMP4 (Hsa)
- top2a (DNA topoisomerase II alpha): marker via orthology, IEA based on TOP2A (Hsa)
- tp53 (tumor protein p53): marker via orthology, IEA based on TP53 (Hsa)
- tymp (thymidine phosphorylase): marker via orthology, IEA based on TYMP (Hsa)
- vegfaa (vascular endothelial growth factor Aa): marker via orthology, IEA based on VEGFA (Hsa)
- vegfab (vascular endothelial growth factor Ab): marker via orthology, IEA based on VEGFA (Hsa)
- zgc:56622 (zgc:56622): marker via orthology, IEA based on AKR1C3 (Hsa)
- zgc:73226 (zgc:73226): marker via orthology, IEA based on BNIP3 (Hsa)

Disease: ductal carcinoma in situ
A breast carcinoma in situ that is characterized by being non-invasive, not having spread outside of the duct into the surrounding breast tissue, has material basis in abnormally proliferating cells, derives from epithelial cells.
Identifier: DOID:0060074
Synonyms: DCIS; ductal breast carcinoma in situ; Intraductal Carcinoma; intraductal carcinomas; noninfiltrating intraductal carcinoma; noninfiltrating intraductal carcinomas
Parent terms: is a breast carcinoma in situ; is a Ductal Carcinoma
Child terms with annotated genes: mammary Paget's disease (1)
